Organism: Drosophila melanogaster
Source: Gene Ontology annotations
Aspect: biological process
Evidence codes: NAS non-traceable author statement

Genes annotated directly (1):
- bab1 (bric a brac 1): involved in, NAS PMID:12000098

GO term: negative regulation of male pigmentation
Any process that stops, prevents, or reduces the frequency, rate or extent of establishment of a pattern of pigment in males.
Identifier: GO:0048092
Synonyms: down regulation of male pigmentation; down-regulation of male pigmentation; downregulation of male pigmentation
Parent terms: is a negative regulation of developmental pigmentation; is a regulation of male pigmentation; is a negative regulation of developmental process; is a negative regulation of multicellular organismal process; is a negative regulation of reproductive process
Regulates: negatively regulates male pigmentation
